Organism: Canis lupus familiaris
Source: Gene Ontology annotations
Aspect: biological process
Evidence codes: IEA electronic annotation; ISS sequence or structural similarity

Genes annotated directly (5):
- PLA2G7 (phospholipase A2 group VII): involved in, ISS
- PNPLA7 (patatin like phospholipase domain containing 7): involved in, IEA
- ENPP2 (ectonucleotide pyrophosphatase/phosphodiesterase 2): involved in, IEA
- PLA2G15 (phospholipase A2 group XV): involved in, ISS; IEA
- GDPD3 (glycerophosphodiester phosphodiesterase domain containing 3): involved in, IEA

GO term: phosphatidylcholine catabolic process
The chemical reactions and pathways resulting in the breakdown of phosphatidylcholines, any of a class of glycerophospholipids in which the phosphatidyl group is esterified to the hydroxyl group of choline.
Identifier: GO:0034638
Synonyms: phosphatidylcholine breakdown; phosphatidylcholine catabolism; phosphatidylcholine degradation
Parent terms: is a phosphatidylcholine metabolic process; is a glycerophospholipid catabolic process
